tachykinin receptor activity
Canis lupus familiaris, Gene Ontology annotations

Combining with a tachykinin neuropeptide and transmitting the signal across the membrane by activating an associated G-protein.

Identifier: GO:0004995
Parent terms: is a neuropeptide receptor activity
Child terms with annotated genes: substance P receptor activity (1); substance K receptor activity (1); neuromedin K receptor activity (1)
Aspect: molecular function
Evidence codes: IBA biological aspect of ancestor; IEA electronic annotation

Genes annotated directly (3):
- TACR1 (tachykinin receptor 1): enables, IEA
- TACR2 (tachykinin receptor 2): enables, IEA
- TACR3 (tachykinin receptor 3): enables, IEA; IBA
